Organism: Homo sapiens
Source: Harmonizome dataset PFOCR Pathway Figure Associations 2024
Set type: pathway
Association: protein-pathway associations extracted from figures in published literature
Measurement: association by literature curation

Genes (7):
- LATS1 (large tumor suppressor kinase 1)
- MTOR (mechanistic target of rapamycin kinase)
- RAB5C (RAB5C, member RAS oncogene family)
- SMAD3 (SMAD family member 3)
- SMAD2 (SMAD family member 2)
- LATS2 (large tumor suppressor kinase 2)
- MCU (mitochondrial calcium uniporter)

Gene set: PMC11058998__F4
Pleiotropic physiological functions of Piezo1 in human body and its effect on malignant behavior of tumors (Pathway Figure Optical Character Recognition, )
Study: PMC11058998
Link: https://pfocr.wikipathways.org/figures/PMC11058998__F4.html
